Organism: Homo sapiens
Source: DSigDB
Evidence: ChEMBL activity

Targets (3):
- CBX1 (chromobox 1): Potency 7.5 nM
- GRIN1 (glutamate ionotropic receptor NMDA type subunit 1)
- GRIN2A (glutamate ionotropic receptor NMDA type subunit 2A)

Compound: DIZOCILPINE
